methionyl glutamyl tRNA synthetase complex
Schizosaccharomyces pombe, Gene Ontology annotations

A complex consisting of methionyl- and glutamyl-tRNA synthetases. The tRNA synthetases present in the complex bind to their cognate tRNAs more efficiently than they do as monomers.

Identifier: GO:0017102
Parent terms: is a protein-containing complex; part of cytoplasm
Aspect: cellular component
Evidence codes: IBA biological aspect of ancestor; IEA electronic annotation; IPI physical interaction

Genes annotated directly (3):
- asc1 (methionyl and glutamyl-tRNA synthetase cofactor): part of, IPI with gus1 PMID:31285271; IBA
- rar1 (methionine--tRNA (Met) ligase Rar1): part of, IPI with asc1 PMID:31285271; IEA
- gus1 (glutamate-tRNA ligase): part of, IPI with asc1 PMID:31285271; IBA; IEA
